Structure: whole organism (part 9 of 26)
Species: Danio rerio
Database: Alliance of Genome Resources curated wild-type expression
Description: Anatomical structure that is an individual member of Danio rerio.
Identifier: ZFA:0001094
Synonyms: multi-cellular organism
Parent terms: is a anatomical structure
Child terms with annotated genes: male organism (1486); female organism (1711); compound organ (8916); embryonic structure (3546); organism subdivision (6641); anatomical system (9646); portion of organism substance (351); cell (3033)
Aspect: zebrafish anatomy
Further genes annotated only to more specific terms: 4514

Genes expressed here, continued:
- rab3aa: (Pharyngula:Prim-25, RNA in situ); (Blastula:512-cell, RNA in situ); 32 more
- sc:d156: (Cleavage:64-cell, RNA in situ); (Cleavage:2-cell, RNA in situ); 32 more
- klhl41b: (Pharyngula:Prim-15, RNA in situ); (Pharyngula:Prim-25, RNA in situ)
- alkbh3 (alkB homolog 3, alpha-ketoglutarate dependent dioxygenase): (Larval:Protruding-mouth, RT-PCR) PMID:35277482; (Blastula:512-cell, RT-PCR) PMID:35277482; 38 more
- chata (choline O-acetyltransferase a): (Pharyngula:Prim-15, RT-PCR) PMID:18684905; (Hatching:Long-pec, RT-PCR) PMID:18684905; 8 more
- kl (klotho): (Pharyngula:Prim-5, RT-PCR) PMID:21725870; (Larval:Protruding-mouth, RT-PCR) PMID:21725870; 9 more
- ezh1: (Larval:Day 5, RT-PCR) PMID:27145952; (Larval:Day 5, RT-PCR) PMID:30867490; 9 more
- lye: (Cleavage:64-cell, RT-PCR) PMID:22415300; (Gastrula:50%-epiboly, RT-PCR) PMID:22415300; 31 more
- selenbp1: (Blastula:Sphere, RNA in situ) PMID:29738878; (Gastrula:Shield, RNA in situ) PMID:29738878; 4 more
- jun: (Larval:Protruding-mouth, RT-PCR) PMID:33088589; (Larval:Protruding-mouth, RT-PCR) PMID:34077586; 2 more
- casp3b: (Larval:Day 5, RT-PCR) PMID:34111665; (Pharyngula:Prim-5, RT-PCR) PMID:29791492; 4 more
- fgf17: (Blastula:30%-epiboly, RNA-seq) PMID:33234718; (Pharyngula:Prim-15, RNA in situ) PMID:36841347; 6 more
- unc5b: (Segmentation:20-25 somites, RT-PCR) PMID:23806443; (Segmentation:14-19 somites, RT-PCR) PMID:23806443; 7 more
- naa10: (Gastrula:50%-epiboly, RNA in situ); (Gastrula:90%-epiboly, RNA in situ); 7 more
- cap1: (Adult, RT-PCR) PMID:23022774
- tspan18a: (Hatching:Long-pec, RT-PCR) PMID:32694189; (Pharyngula:Prim-5, RT-PCR) PMID:32694189; 2 more
- slc16a10: (Larval:Day 5, RT-PCR) PMID:34440752
- chl1a: (Gastrula:Bud, RT-PCR) PMID:32902807; (Segmentation:1-4 somites, RNA in situ) PMID:32902807; 9 more
- stc2a: (Pharyngula:Prim-5, RT-PCR) PMID:41573204; (Larval:Day 4, RT-PCR) PMID:41573204; 8 more
- kctd15b: (Larval:Day 5, RT-PCR) PMID:29216270; (Pharyngula:Prim-5, RT-PCR) PMID:29216270; 1 more
- tdh: (Gastrula:90%-epiboly, RNA in situ); (Gastrula:50%-epiboly, RNA in situ); 7 more
- ephb2a: (Larval:Protruding-mouth, RT-PCR) PMID:25294789; (Larval:Day 5, RT-PCR) PMID:25294789
- cdx1b: (Larval:Day 4, RT-PCR) PMID:18804112; (Larval:Day 4, RT-PCR) PMID:18234726; 19 more
- cica: (Larval:Protruding-mouth, RT-PCR) PMID:25079045; (Adult, RT-PCR) PMID:25079045; 14 more
- zgc:110239 (zgc:110239): (Segmentation:1-4 somites, RNA in situ); (Segmentation:5-9 somites, RNA in situ); 7 more
- im:7162296: (Gastrula:Bud, RNA in situ); (Cleavage:8-cell, RNA in situ); 32 more
- rack1 (receptor for activated C kinase 1): (Segmentation:14-19 somites, RT-PCR) PMID:34252160; (Pharyngula:Prim-5, RT-PCR) PMID:19540320; 14 more
- zhx3b: (Blastula:30%-epiboly, RNA in situ); (Cleavage:8-cell, RNA in situ); 32 more
- pfn2b: (Segmentation:14-19 somites, RNA in situ)
- tec: (Segmentation:1-4 somites, expression assay) PMID:23234507; (Gastrula:Shield, expression assay) PMID:23234507; 27 more
- rx2: (Segmentation:20-25 somites, RT-PCR) PMID:37227126
- impg2b: (Hatching:Pec-fin, RT-PCR) PMID:37470839; (Larval:Day 5, RT-PCR) PMID:37470839; 2 more
- spon2a: (Pharyngula:Prim-5, northern) PMID:9441663
- ndst2a: (Pharyngula:Prim-15, RNA in situ); (Cleavage:32-cell, RNA in situ); 35 more
- gata6: (Gastrula:50%-epiboly, RT-PCR) PMID:32580940; (Segmentation:5-9 somites, RT-PCR) PMID:29162723
- pax5: (Larval:Protruding-mouth, RT-PCR) PMID:38235293; (Larval:Protruding-mouth, RT-PCR) PMID:9671580; 20 more
- tgfbr2a: (Larval:Day 5, RT-PCR) PMID:38311285; (Larval:Protruding-mouth, RT-PCR) PMID:30867839
- pik3r1 (phosphoinositide-3-kinase, regulatory subunit 1 (alpha)): (Gastrula:Shield, RT-PCR) PMID:25144531; (Segmentation:14-19 somites, RT-PCR) PMID:25144531; 3 more
- itgb1b.1 (integrin, beta 1b.1): (Blastula:256-cell, RT-PCR) PMID:32574800; (Hatching:Pec-fin, RT-PCR) PMID:16787535; 17 more
- scn1ba: (Larval:Day 5, RT-PCR) PMID:34083748; (Larval:Protruding-mouth, RT-PCR) PMID:34083748; 10 more
- yipf4: (Cleavage:32-cell, RNA in situ); (Gastrula:90%-epiboly, RNA in situ); 32 more
- zgc:112052: (Gastrula:Germ-ring, RNA-seq) PMID:33425903; (Larval:Protruding-mouth, RNA-seq) PMID:33425903; 32 more
- ca2: (Gastrula:75%-epiboly, RT-PCR) PMID:19915126; (Larval:Days 7-13, RT-PCR) PMID:23565095; 44 more
- htr2cl2 (5-hydroxytryptamine (serotonin) receptor 2C, G protein-coupled-like 2): (Larval:Day 5, RT-PCR) PMID:26822114; (Larval:Day 5, RT-PCR) PMID:32209227
- ift20: (Hatching:Long-pec, RT-PCR) PMID:18364699; (Pharyngula:Prim-5, RT-PCR) PMID:18364699
- c1qc: (Blastula:512-cell, RNA in situ); (Pharyngula:Prim-25, RNA in situ); 32 more
- grin2bb: (Hatching:Pec-fin, RT-PCR) PMID:16123982; (Hatching:Pec-fin, RT-PCR) PMID:22735490; 10 more
- flt4: (Cleavage:32-cell, expression assay) PMID:23234507; (Pharyngula:Prim-5, expression assay) PMID:23234507; 40 more
- pofut2: (Hatching:Long-pec, RT-PCR) PMID:21425872; (Cleavage:16-cell, RT-PCR) PMID:21425872; 4 more
- ccl20a.3: (Larval:Days 7-13, RT-PCR) PMID:21857967; (Larval:Protruding-mouth, RT-PCR) PMID:29572872
- anp32e (acidic nuclear phosphoprotein 32 family member E): (Blastula:256-cell, RNA in situ); (Blastula:Dome, RNA in situ); 32 more
- adgrf10: (Hatching:Long-pec, RT-PCR) PMID:25715737; (Larval:Days 21-29, RT-PCR) PMID:25715737; 23 more
- foxc1a: (Gastrula:Shield, RT-PCR) PMID:25724646; (Blastula:30%-epiboly, RT-PCR) PMID:25724646; 5 more
- trpc5a: (Adult, RT-PCR) PMID:23943873
- ywhae2: (Segmentation:5-9 somites, RNA in situ); (Hatching:Long-pec, RNA in situ); 33 more
- rxfp2b: (Segmentation:14-19 somites, RT-PCR) PMID:26173401; (Zygote:1-cell, RT-PCR) PMID:26173401; 5 more
- ccl44: (Hatching:Long-pec, RT-PCR) PMID:18482437; (Larval:Day 5, RT-PCR) PMID:18482437; 19 more
- inpp5kb: (Adult, RT-PCR) PMID:37184573; (Hatching:Long-pec, RT-PCR) PMID:37184573; 10 more
- bcar1 (BCAR1 scaffold protein, Cas family member): (Pharyngula:Prim-5, RT-PCR) PMID:26963759; (Larval:Protruding-mouth, RT-PCR) PMID:26963759; 1 more
- or70a15: (Larval:Protruding-mouth, RT-PCR) PMID:26892307; (Larval:Days 21-29, expression assay) PMID:26892307; 1 more
- mpc1: (Gastrula:90%-epiboly, RNA in situ); (Gastrula:Shield, RNA in situ); 32 more
- gng8: (Gastrula:Shield, RT-PCR) PMID:19786091; (Segmentation:10-13 somites, RT-PCR) PMID:19786091; 5 more
- rock1 (Rho-associated, coiled-coil containing protein kinase 1): (Blastula:512-cell, RNA in situ) PMID:23213468; (Cleavage:64-cell, RNA in situ) PMID:23213468; 1 more
- pnpla2: (Larval:Day 5, RNA in situ) PMID:36613558; (Larval:Days 7-13, RT-PCR) PMID:36613558; 1 more
- rps4x: (Gastrula:90%-epiboly, RNA in situ); (Pharyngula:Prim-5, RNA in situ); 32 more
- ponzr5 (plac8 onzin related protein 5): (Larval:Day 6, RNA-seq) PMID:31030196
- ulk1a: (Pharyngula:High-pec, RT-PCR) PMID:19221467; (Larval:Protruding-mouth, RT-PCR) PMID:27171500; 5 more
- tmpob: (Gastrula:Germ-ring, RNA in situ); (Gastrula:Bud, RNA in situ); 32 more
- ndufb11: (Larval:Day 5, RT-PCR) PMID:38508476
- prox1a (prospero homeobox 1a): (Larval:Day 4, RT-PCR) PMID:33579692; (Larval:Day 4, RT-PCR) PMID:18331627; 25 more
- crtc3: (Pharyngula:Prim-5, RT-PCR) PMID:21172930
- utp4: (Segmentation:20-25 somites, RNA in situ) PMID:24147052; (Hatching:Long-pec, RT-PCR) PMID:26961822
- epg5: (Larval:Day 6, RT-PCR) PMID:30806141; (Segmentation:14-19 somites, RT-PCR) PMID:30806141; 36 more
- rab33a (RAB33A, member RAS oncogene family): (Zygote:1-cell, RT-PCR) PMID:30755680; (Pharyngula:Prim-25, RT-PCR) PMID:30755680; 2 more
- slc1a2a: (Larval:Protruding-mouth, RT-PCR) PMID:30995231
- nxph1: (Gastrula:Shield, RT-PCR) PMID:23880144; (Blastula:128-cell, RT-PCR) PMID:23880144; 9 more
- prr13: (Larval:Protruding-mouth, RT-PCR) PMID:18213387
- gnaq: (Pharyngula:Prim-15, RT-PCR) PMID:36437928; (Gastrula:Germ-ring, RT-PCR) PMID:36437928; 37 more
- lrrc8aa: (Gastrula:Shield, RT-PCR) PMID:27688432; (Gastrula:75%-epiboly, RT-PCR) PMID:27688432; 23 more
- npr1b: (Pharyngula:High-pec, RT-PCR) PMID:30018004; (Pharyngula:Prim-25, RT-PCR) PMID:30018004; 6 more
- rhag: (Pharyngula:Prim-15, RT-PCR) PMID:19279128; (Hatching:Long-pec, RT-PCR) PMID:19279128; 8 more
- crygm2d14: (Juvenile:Days 30-44, RNA-seq) PMID:40649845
- dnajc11a: (Zygote:1-cell, RNA in situ); (Blastula:High, RNA in situ); 32 more
- zgc:110821 (zgc:110821): (Blastula:Sphere, RNA in situ); (Gastrula:Shield, RNA in situ); 32 more
- lrrc8ab: (Segmentation:5-9 somites, RNA in situ) PMID:31941702; (Gastrula:Shield, RNA in situ) PMID:31941702
- alas2: (Hatching:Long-pec, western) PMID:23615448; (Segmentation:26+ somites, RT-PCR) PMID:17709232; 13 more
- anxa1b: (Blastula:Dome, RT-PCR) PMID:17703193
- akt2l: (Larval:Day 5, RT-PCR) PMID:40049660
- mir27b: (Pharyngula:Prim-25, RT-PCR) PMID:28625871; (Pharyngula:High-pec, RT-PCR) PMID:28625871; 11 more
- aldob: (Gastrula:90%-epiboly, RNA in situ); (Larval:Protruding-mouth, RT-PCR) PMID:16631158; 7 more
- gnat2: (Hatching:Pec-fin, RT-PCR) PMID:27811999; (Larval:Day 6, RT-PCR) PMID:38043833; 9 more
- si:dkeyp-34c12.1: (Cleavage:4-cell, RNA in situ); (Cleavage:8-cell, RNA in situ); 32 more
- zmat2: (Cleavage:32-cell, RNA in situ); (Blastula:512-cell, RNA in situ); 47 more
- sb:eu743: (Cleavage:16-cell, RNA in situ); (Hatching:Long-pec, RNA in situ); 32 more
- plpp1a: (Adult, RT-PCR) PMID:33377648; (Larval:Protruding-mouth, RT-PCR) PMID:33725575
- sox21b: (Segmentation:20-25 somites, RT-PCR) PMID:19442542
- tanc2b: (Pharyngula:Prim-5, RT-PCR) PMID:36534563; (Hatching:Long-pec, RT-PCR) PMID:36534563
- brd2a: (Blastula:Sphere, northern) PMID:18402692; (Pharyngula:Prim-5, northern) PMID:18402692; 44 more
- hspb2: (Pharyngula:Prim-15, RT-PCR) PMID:17888590; (Pharyngula:Prim-25, RT-PCR) PMID:17888590; 7 more
- lonrf4: (Adult, RT-PCR) PMID:21390203
- wee2: (Gastrula:Bud, RNA in situ); (Segmentation:10-13 somites, RNA in situ); 32 more
- tekt2: (Larval:Day 4, RT-PCR) PMID:40243732; (Hatching:Long-pec, RT-PCR) PMID:40243732; 2 more
- npsn: (Segmentation:26+ somites, RNA in situ) PMID:29378332
- copz2: (Hatching:Pec-fin, RNA in situ); (Segmentation:1-4 somites, RNA in situ); 32 more
- celsr3: (Pharyngula:High-pec, RT-PCR) PMID:25715737; (Cleavage:32-cell, RT-PCR) PMID:25715737; 40 more
- mtx3: (Blastula:30%-epiboly, RNA in situ); (Blastula:1k-cell, RNA in situ); 32 more
- rrn3: (Segmentation:26+ somites, RNA in situ); (Hatching:Long-pec, RNA in situ); 11 more
- gip: (Larval:Protruding-mouth, RT-PCR) PMID:19793957; (Larval:Days 7-13, RT-PCR) PMID:19793957
- zgc:101566: (Segmentation:10-13 somites, RNA in situ); (Pharyngula:Prim-15, RNA in situ); 32 more
- pkd1a: (Pharyngula:Prim-5, RNA in situ) PMID:24767999; (Gastrula:Bud, RNA in situ) PMID:20335443
- rab18a: (Gastrula:90%-epiboly, RNA in situ); (Segmentation:14-19 somites, RNA in situ); 32 more
- col4a4: (Gastrula:Shield, RT-PCR) PMID:37002899; (Pharyngula:Prim-5, RT-PCR) PMID:37002899; 6 more
- zfpm2b: (Segmentation:14-19 somites, RT-PCR) PMID:19504456
- prokr1b: (Pharyngula:Prim-5, RT-PCR) PMID:32376893; (Segmentation:1-4 somites, RT-PCR) PMID:32376893; 17 more
- tsen54: (Gastrula:50%-epiboly, RNA in situ); (Pharyngula:Prim-5, RNA in situ) PMID:21273289; 41 more
- nfr: (Blastula:30%-epiboly, RT-PCR) PMID:19688271; (Cleavage:32-cell, RT-PCR) PMID:19688271; 31 more
- lft1: (Pharyngula:Prim-25, RNA in situ); (Segmentation:1-4 somites, RNA in situ) PMID:12702646; 7 more
- msrb3: (Pharyngula:High-pec, RNA in situ); (Hatching:Long-pec, RNA in situ)
- hspa8b: (Pharyngula:Prim-5, RNA-seq) PMID:39760245
- cyp2aa8: (Larval:Day 5, expression assay) PMID:27444789
- dnaaf5: (Gastrula:Shield, RT-PCR) PMID:42029186; (Pharyngula:Prim-15, RT-PCR) PMID:42029186; 13 more
- pitx3: (Cleavage:64-cell, RT-PCR) PMID:16963235; (Larval:Protruding-mouth, western) PMID:16963235; 53 more
- ccl38a.4: (Hatching:Long-pec, RT-PCR) PMID:18482437; (Juvenile:Days 30-44, RT-PCR) PMID:18482437; 10 more
- eomesb: (Larval:Protruding-mouth, RT-PCR); (Segmentation:14-19 somites, RT-PCR); 7 more
- zgc:110006: (Blastula:Sphere, RNA in situ); (Gastrula:50%-epiboly, RNA in situ); 32 more
- ddx39ab: (Cleavage:32-cell, RNA in situ) PMID:29636379
- adra2da: (Larval:Day 5, RT-PCR) PMID:32209227
- rxfp1: (Blastula:Sphere, RT-PCR) PMID:21158758; (Hatching:Long-pec, RT-PCR) PMID:21158758; 5 more
- si:ch211-1a19.2: (Gastrula:90%-epiboly, RNA in situ); (Gastrula:Germ-ring, RNA in situ); 32 more
- pkma: (Pharyngula:Prim-5, RT-PCR) PMID:29913146; (Larval:Day 4, RT-PCR) PMID:29913146
- zgc:112962: (Cleavage:4-cell, RNA in situ); (Segmentation:26+ somites, RNA in situ); 32 more
- bub3: (Segmentation:5-9 somites, RNA in situ); (Segmentation:26+ somites, RNA in situ); 32 more
- ugt5b2: (Adult, RT-PCR) PMID:24728488
- acvrl1: (Hatching:Long-pec, RT-PCR) PMID:31711643
- slc14a2 (solute carrier family 14 member 2): (Hatching:Long-pec, RT-PCR) PMID:19279128; (Pharyngula:Prim-15, RT-PCR) PMID:19279128; 8 more
- mylkb: (Larval:Day 4, RNA in situ) PMID:20002541; (Larval:Day 5, RNA in situ) PMID:20002541; 1 more
- eya4: (Pharyngula:Prim-25, RT-PCR) PMID:40481608; (Pharyngula:Prim-5, RT-PCR) PMID:15735644
- ccl34b.8: (Hatching:Long-pec, RT-PCR) PMID:18482437; (Juvenile:Days 45-89, RT-PCR) PMID:18482437; 14 more
- rnf41: (Segmentation:14-19 somites, RNA in situ) PMID:21596016; (Zygote:1-cell, RNA in situ) PMID:21596016; 2 more
- crygn1: (Larval:Days 7-13, RT-PCR) PMID:36697720
- polr3a: (Larval:Protruding-mouth, RT-PCR) PMID:42258504
- slc68a1a: (Cleavage:32-cell, RNA in situ); (Pharyngula:High-pec, RNA in situ); 32 more
- fancl: (Cleavage:4-cell, RNA in situ) PMID:19101574; (Cleavage:64-cell, RT-PCR) PMID:19101574; 44 more
- ovca2: (Cleavage:16-cell, RNA in situ); (Gastrula:Bud, RNA in situ); 32 more
- csf1b: (Larval:Protruding-mouth, RT-PCR) PMID:29651289
- sik1 (salt-inducible kinase 1): (Larval:Protruding-mouth, RT-PCR) PMID:34083748; (Larval:Day 5, RT-PCR) PMID:34083748; 4 more
- unc5db: (Hatching:Long-pec, RT-PCR) PMID:23806443; (Segmentation:20-25 somites, RT-PCR) PMID:23806443; 7 more
- wasb: (Pharyngula:Prim-5, RNA in situ); (Pharyngula:Prim-15, RNA in situ); 6 more
- cntn4: (Hatching:Long-pec, RT-PCR) PMID:35226401
- pole3: (Gastrula:90%-epiboly, RNA in situ); (Gastrula:Bud, RNA in situ); 8 more
- asb8: (Zygote:1-cell, RT-PCR) PMID:26990990; (Blastula:Dome, RT-PCR) PMID:17703193; 1 more
- olig4: (Hatching:Long-pec, RNA-seq) PMID:35377459
- pdyn: (Adult, RT-PCR) PMID:22205946
- wwtr1: (Zygote:1-cell, RNA in situ) PMID:30608921; (Pharyngula:Prim-5, RNA in situ) PMID:29859190; 8 more
- neurog3: (Pharyngula:Prim-25, RT-PCR) PMID:28894416; (Pharyngula:Prim-5, RT-PCR) PMID:28894416; 3 more
- asap1a (ArfGAP with SH3 domain, ankyrin repeat and PH domain 1a): (Blastula:Sphere, RNA in situ) PMID:33194781; (Larval:Day 5, RT-PCR) PMID:33194781; 9 more
- ehd2a: (Larval:Protruding-mouth, RT-PCR) PMID:34820962
- mycla: (Blastula:Sphere, RNA in situ); (Segmentation:20-25 somites, RNA in situ); 38 more
- trnt1 (tRNA nucleotidyl transferase, CCA-adding, 1): (Zygote:1-cell, RT-PCR) PMID:26494905; (Segmentation:20-25 somites, RT-PCR) PMID:26494905; 40 more
- dre-mir-216b: (Adult, RT-PCR) PMID:27267425
- zgc:103755: (Cleavage:2-cell, RNA in situ); (Cleavage:4-cell, RNA in situ); 32 more
- golga1: (Segmentation:1-4 somites, RNA in situ); (Gastrula:Germ-ring, RNA in situ); 33 more
- eif2s2: (Blastula:30%-epiboly, RNA in situ); (Gastrula:Bud, RNA in situ); 32 more
- tnfsf18: (Gastrula:Shield, RT-PCR) PMID:19598108; (Gastrula:75%-epiboly, RT-PCR) PMID:19598108; 29 more
- zgc:66447: (Hatching:Long-pec, RNA in situ); (Blastula:Dome, RNA in situ); 32 more
- epdr1: (Gastrula:50%-epiboly, RNA in situ); (Gastrula:Shield, RNA in situ); 32 more
- ugt5b3: (Adult, RT-PCR) PMID:24728488
- atl2: (Cleavage:32-cell, RNA in situ); (Blastula:High, RNA in situ); 32 more
- fnbp1l: (Gastrula:90%-epiboly, RNA in situ); (Gastrula:Bud, RNA in situ); 4 more
- npm2b: (Blastula:Sphere, immunohistochemistry) PMID:25009208; (Gastrula:Shield, RNA in situ) PMID:25009208; 16 more
- jac8: (Larval:Day 5, RNA-seq) PMID:40217412
- derl1: (Larval:Protruding-mouth, western) PMID:21041954
- ikbip: (Blastula:High, RNA in situ); (Pharyngula:Prim-25, RNA in situ); 32 more
- grk5l: (Cleavage:16-cell, RNA in situ) PMID:23972986; (Pharyngula:Prim-5, western) PMID:23972986; 2 more
- cnot3b: (Cleavage:8-cell, RNA in situ); (Pharyngula:Prim-25, RNA in situ); 32 more
- klf6a: (Pharyngula:Prim-15, RT-PCR) PMID:20430021; (Pharyngula:Prim-25, RNA in situ) PMID:20430021; 15 more
- mboat1: (Cleavage:2-cell, RNA in situ); (Gastrula:Bud, RNA in situ); 32 more
- cel.2: (Larval:Day 6, RT-PCR) PMID:33662568; (Segmentation:26+ somites, RT-PCR) PMID:33662568; 39 more
- rfc3: (Segmentation:10-13 somites, RNA in situ); (Segmentation:1-4 somites, RNA in situ); 1 more
- ppm1ab: (Segmentation:5-9 somites, RNA in situ); (Blastula:512-cell, RNA in situ); 32 more
- fezf2: (Pharyngula:Prim-5, western) PMID:21471212; (Hatching:Long-pec, RT-PCR) PMID:27146468; 2 more
- sst2: (Larval:Day 4, RT-PCR) PMID:22245570; (Larval:Days 7-13, RT-PCR) PMID:28132765; 1 more
- rnf213a: (Segmentation:10-13 somites, RT-PCR) PMID:27125596; (Gastrula:90%-epiboly, RT-PCR) PMID:27125596; 35 more
- fxr1: (Cleavage:4-cell, RNA in situ); (Cleavage:64-cell, RNA in situ); 35 more
- myh7: (Pharyngula:Prim-15, RT-PCR) PMID:18661250; (Cleavage:4-cell, RT-PCR) PMID:18661250; 45 more
- mcoln1a: (Blastula:30%-epiboly, RNA in situ) PMID:23585356; (Adult, RT-PCR) PMID:23585356; 10 more
- adcyap1b: (Cleavage:32-cell, RT-PCR) PMID:16888233; (Segmentation:26+ somites, RT-PCR) PMID:16888233; 30 more
- cpa2: (Pharyngula:Prim-5, RNA in situ); (Gastrula:Shield, RNA in situ); 2 more
- gpr34b: (Blastula:256-cell, RNA in situ); (Segmentation:5-9 somites, RNA in situ); 32 more
- pcsk1: (Larval:Day 6, RT-PCR) PMID:24178295; (Larval:Day 4, RT-PCR) PMID:24178295; 13 more
- wacb: (Gastrula:Shield, RNA in situ); (Blastula:30%-epiboly, RNA in situ); 32 more
- lratb.2: (Larval:Day 4, RT-PCR) PMID:27418134
- kdm6bb: (Segmentation:5-9 somites, RNA in situ) PMID:29378332; (Segmentation:14-19 somites, RNA in situ) PMID:29378332; 3 more
- dop1b: (Blastula:128-cell, RT-PCR) PMID:17490614; (Blastula:Sphere, RT-PCR) PMID:17490614
- pla2g6: (Pharyngula:Prim-5, RT-PCR) PMID:29344929; (Segmentation:14-19 somites, RT-PCR) PMID:29344929; 5 more
- mpl: (Larval:Protruding-mouth, RT-PCR) PMID:19460416; (Larval:Protruding-mouth, RT-PCR) PMID:17640376; 1 more
- fgfr1a: (Gastrula:Bud, RT-PCR) PMID:26663717; (Gastrula:Shield, RNA in situ) PMID:19733072; 18 more
- diras1a (DIRAS family GTPase 1a): (Hatching:Long-pec, RT-PCR) PMID:39768162
- mir17a-1: (Pharyngula:Prim-5, northern) PMID:15774722; (Segmentation:5-9 somites, northern) PMID:18384379
- adgrg4a: (Larval:Day 5, RT-PCR) PMID:25715737; (Larval:Day 4, RT-PCR) PMID:25715737; 6 more
- znf503: (Pharyngula:Prim-15, RT-PCR) PMID:21555593
- hoxb5b: (Larval:Day 4, RT-PCR) PMID:32745624; (Larval:Protruding-mouth, RT-PCR) PMID:21688347
- nphp1: (Pharyngula:Prim-5, RNA in situ); (Blastula:1k-cell, RNA in situ); 32 more
- npas4a: (Blastula:Sphere, RT-PCR) PMID:31301200; (Larval:Day 4, RT-PCR) PMID:42110551
- elmo3: (Blastula:Oblong, RT-PCR) PMID:27476657; (Cleavage:32-cell, RT-PCR) PMID:27476657; 38 more
- fam43b: (Hatching:Long-pec, RNA in situ) PMID:19542019
- rab11fip3: (Larval:Protruding-mouth, RT-PCR) PMID:39081296
- snphb: (Larval:Day 4, RT-PCR) PMID:31481398; (Blastula:Dome, RT-PCR) PMID:31481398; 19 more
- ptges2: (Larval:Days 21-29, RT-PCR) PMID:25687389
- col4a5: (Segmentation:14-19 somites, RT-PCR) PMID:37002899; (Gastrula:Shield, RT-PCR) PMID:37002899; 9 more
- atg16l1: (Segmentation:5-9 somites, RNA in situ); (Blastula:High, RNA in situ); 32 more
- eif2s1a: (Larval:Day 5, RT-PCR) PMID:34681705; (Larval:Day 5, RT-PCR) PMID:36320410; 2 more
- trpm1b: (Larval:Protruding-mouth, RT-PCR) PMID:21468032
- cdk6: (Larval:Days 14-20, RT-PCR) PMID:30763280; (Pharyngula:Prim-5, RT-PCR) PMID:30763280; 2 more
- wnt9b: (Pharyngula:Prim-5, RT-PCR) PMID:21911385; (Cleavage:4-cell, RT-PCR) PMID:18694329; 13 more
- satb1a: (Hatching:Long-pec, RT-PCR) PMID:40054062
- stau1: (Pharyngula:Prim-25, RNA in situ); (Segmentation:26+ somites, RNA in situ); 34 more
- e2f1: (Pharyngula:Prim-5, RNA in situ); (Larval:Day 4, RT-PCR) PMID:27601587
- dlx5a: (Pharyngula:Prim-5, RT-PCR) PMID:28109039
- mak: (Cleavage:2-cell, RNA in situ) PMID:38813692; (Cleavage:4-cell, RNA in situ) PMID:38813692; 1 more
- ciarta: (Larval:Day 5, RT-PCR) PMID:37107331
- mt-co1: (Pharyngula:Prim-5, RT-PCR) PMID:40360742; (Larval:Day 6, RT-PCR) PMID:36408801; 4 more
- gtf3aa: (Gastrula:90%-epiboly, RT-PCR) PMID:41783558; (Pharyngula:Prim-5, RNA in situ) PMID:41783558; 46 more
- setdb2: (Cleavage:4-cell, RT-PCR) PMID:20133783; (Segmentation:20-25 somites, RT-PCR) PMID:20133783; 71 more
- pabir2: (Cleavage:4-cell, RNA in situ); (Cleavage:16-cell, RNA in situ); 32 more
- mrps34: (Segmentation:14-19 somites, RNA in situ); (Blastula:Sphere, RNA in situ); 32 more
- net1: (Blastula:1k-cell, RT-PCR) PMID:27910850; (Gastrula:75%-epiboly, western) PMID:28778986; 5 more
- scg5: (Segmentation:26+ somites, RT-PCR) PMID:25139857
- agt: (Larval:Protruding-mouth, RT-PCR) PMID:16631158; (Larval:Day 6, RT-PCR) PMID:27289203; 1 more
- prmt3: (Hatching:Pec-fin, RNA in situ); (Cleavage:2-cell, RNA in situ); 33 more
- ruvbl2: (Larval:Day 4, western) PMID:23858445; (Larval:Day 4, western) PMID:29113992; 5 more
- pex7: (Blastula:128-cell, RNA in situ); (Cleavage:32-cell, RNA in situ); 32 more
- nrbf2b (nuclear receptor binding factor 2b): (Hatching:Long-pec, RNA in situ); (Pharyngula:Prim-25, RNA in situ); 5 more
- ccr12b.2: (Cleavage:4-cell, RT-PCR) PMID:19022503; (Segmentation:5-9 somites, RT-PCR) PMID:19022503; 41 more
- trmt10c: (Pharyngula:Prim-5, RNA in situ); (Blastula:128-cell, RNA in situ); 32 more
- fam177a1b: (Larval:Days 7-13, RT-PCR) PMID:38767059
- adamts9: (Segmentation:20-25 somites, RT-PCR) PMID:25879701; (Segmentation:26+ somites, RT-PCR) PMID:25879701; 40 more
- pdx1: (Cleavage:4-cell, RNA in situ); (Gastrula:50%-epiboly, RNA in situ); 48 more
- myot: (Segmentation:14-19 somites, RNA in situ) PMID:25866181
- hnrnpub: (Larval:Day 5, RT-PCR) PMID:34083748; (Segmentation:5-9 somites, RT-PCR) PMID:34083748; 10 more
- slc30a9: (Blastula:Oblong, RT-PCR) PMID:21596156; (Larval:Protruding-mouth, RT-PCR) PMID:21596156; 70 more
- pin4 (protein (peptidylprolyl cis/trans isomerase) NIMA-interacting, 4 (parvulin)): (Pharyngula:High-pec, RNA in situ); (Cleavage:64-cell, RNA in situ); 32 more
- selenon (selenoprotein N): (Pharyngula:Prim-25, western) PMID:17123513; (Pharyngula:Prim-15, western) PMID:17123513; 12 more
- ca10b: (Pharyngula:High-pec, RT-PCR) PMID:26218428; (Segmentation:14-19 somites, RT-PCR) PMID:26218428; 37 more
- he1.2 (hatching enzyme 1, tandem dupliate 2): (Pharyngula:Prim-5, RT-PCR) PMID:19021768; (Segmentation:1-4 somites, northern) PMID:19021768; 1 more
- prokr1a: (Segmentation:20-25 somites, RT-PCR) PMID:32376893; (Segmentation:14-19 somites, RT-PCR) PMID:32376893; 16 more
- ctns: (Cleavage:8-cell, RNA in situ); (Segmentation:20-25 somites, RNA in situ); 32 more
- entpd8: (Adult, RT-PCR) PMID:26769247; (Larval:Days 7-13, RT-PCR) PMID:22995533
- six9: (Segmentation:20-25 somites, RNA in situ); (Cleavage:16-cell, RNA in situ); 32 more
- capn1a (calpain 1, (mu/I) large subunit a): (Pharyngula:Prim-5, RT-PCR) PMID:18265014; (Blastula:512-cell, RNA in situ); 58 more
- spice1: (Blastula:512-cell, RNA in situ); (Gastrula:Germ-ring, RNA in situ); 32 more
- rxfp3.2b: (Blastula:256-cell, RT-PCR) PMID:24147554; (Blastula:Sphere, RT-PCR) PMID:24147554; 33 more
- im:7139949: (Segmentation:20-25 somites, RNA in situ); (Segmentation:26+ somites, RNA in situ); 3 more
- slc15a1a: (Larval:Day 4, RT-PCR) PMID:31890051; (Larval:Days 7-13, RT-PCR) PMID:31890051; 5 more
- tacr1a: (Larval:Protruding-mouth, RT-PCR) PMID:23256992; (Segmentation:26+ somites, RT-PCR) PMID:23256992; 6 more
- cdkn2aip: (Gastrula:50%-epiboly, RNA in situ); (Blastula:30%-epiboly, RNA in situ); 43 more
- htr2cl1: (Larval:Day 5, RT-PCR) PMID:26822114; (Larval:Day 5, RT-PCR) PMID:32209227; 2 more
- ptk6a: (Blastula:Sphere, expression assay) PMID:23234507; (Cleavage:2-cell, expression assay) PMID:23234507; 27 more
- prf1.1: (Larval:Protruding-mouth, RT-PCR) PMID:26087843; (Pharyngula:High-pec, RT-PCR) PMID:26087843; 39 more
- zdhhc9: (Blastula:256-cell, RT-PCR) PMID:27235108; (Pharyngula:Prim-5, RT-PCR) PMID:26056731; 18 more
- slc18a2: (Larval:Day 5, RT-PCR) PMID:29044927; (Larval:Day 6, RT-PCR) PMID:38416162; 2 more
- atp5f1b: (Blastula:512-cell, RNA in situ); (Blastula:30%-epiboly, RNA in situ); 35 more
- fbp2: (Larval:Day 4, RT-PCR) PMID:25609020; (Larval:Day 5, RT-PCR) PMID:41533692
- gls2a: (Larval:Day 5, RT-PCR) PMID:30266295; (Larval:Protruding-mouth, RT-PCR) PMID:25999794
- mir30a: (Pharyngula:Prim-5, RNA in situ) PMID:23755189; (Gastrula:75%-epiboly, RNA in situ) PMID:23755189; 4 more
- mrpl53: (Cleavage:8-cell, RNA in situ); (Zygote:1-cell, RNA in situ); 32 more
- gclm: (Pharyngula:Prim-15, RNA in situ); (Larval:Day 4, RT-PCR) PMID:22046393; 2 more
- dre-mir-27e: (Hatching:Pec-fin, RT-PCR) PMID:22921993; (Pharyngula:Prim-25, RT-PCR) PMID:22921993
- twnk: (Larval:Protruding-mouth, RT-PCR) PMID:23516612; (Gastrula:Shield, RNA in situ) PMID:22465854; 14 more
- musk: (Blastula:512-cell, expression assay) PMID:23234507; (Blastula:Oblong, expression assay) PMID:23234507; 37 more
- sdcbp2: (Cleavage:8-cell, RT-PCR) PMID:22399807; (Cleavage:8-cell, RT-PCR) PMID:30383201; 13 more
- unc5cb (unc-5 netrin receptor Cb): (Hatching:Long-pec, RT-PCR) PMID:23806443; (Pharyngula:Prim-5, RT-PCR) PMID:23806443; 6 more
- pi4kb: (Blastula:30%-epiboly, RT-PCR) PMID:33358778; (Segmentation:26+ somites, RT-PCR) PMID:33358778; 34 more
- zgc:112982: (Cleavage:8-cell, RNA in situ); (Pharyngula:High-pec, RNA in situ); 32 more
- heatr1: (Gastrula:Bud, RNA in situ) PMID:16531401; (Zygote:1-cell, RNA in situ) PMID:16531401; 1 more
- fgf4: (Gastrula:75%-epiboly, RT-PCR) PMID:19481538; (Adult, RNA in situ) PMID:36332886; 31 more
- unc119c: (Pharyngula:Prim-5, RT-PCR) PMID:31055152; (Cleavage:2-cell, RT-PCR) PMID:31055152; 6 more
- fermt1: (Hatching:Long-pec, RT-PCR) PMID:23549420
- fdx1b (ferredoxin 1b): (Larval:Day 4, RT-PCR) PMID:26650568; (Pharyngula:High-pec, RT-PCR) PMID:26650568; 7 more
- kcnn1b: (Juvenile:Days 45-89, RT-PCR) PMID:24060674; (Larval:Days 21-29, RT-PCR) PMID:24060674; 4 more
- zgc:85858: (Hatching:Long-pec, RNA in situ); (Hatching:Pec-fin, RNA in situ); 32 more
- usp10: (Hatching:Pec-fin, RNA in situ); (Blastula:256-cell, RNA in situ); 32 more
- aspm: (Gastrula:Shield, RT-PCR) PMID:21620798; (Cleavage:8-cell, RT-PCR) PMID:21620798; 38 more
- fgf10a: (Pharyngula:High-pec, RT-PCR) PMID:25326376; (Segmentation:10-13 somites, RT-PCR) PMID:25326376; 18 more
- u2af1: (Blastula:30%-epiboly, RNA in situ); (Segmentation:1-4 somites, RNA in situ); 32 more
- thada: (Larval:Day 5, RT-PCR) PMID:26963759; (Larval:Protruding-mouth, RT-PCR) PMID:26963759; 1 more
- adora1b: (Adult, RT-PCR) PMID:26769247
- katnbl1: (Segmentation:20-25 somites, RNA in situ); (Zygote:1-cell, RNA in situ); 32 more
- lcat: (Larval:Day 5, RT-PCR) PMID:28107429
- sfrp2: (Pharyngula:High-pec, western) PMID:30411347; (Blastula:Sphere, RT-PCR) PMID:21911385; 7 more
- szl: (Gastrula:Shield, RNA in situ) PMID:24488494; (Gastrula:Germ-ring, RNA in situ) PMID:24488494; 9 more
- spryd7b: (Cleavage:64-cell, RNA in situ); (Segmentation:10-13 somites, RNA in situ); 32 more
- necap2: (Gastrula:50%-epiboly, RNA in situ); (Zygote:1-cell, RNA in situ); 32 more
- sfxn1 (sideroflexin 1): (Blastula:1k-cell, RNA in situ) PMID:33524530; (Zygote:1-cell, RNA in situ) PMID:33524530; 4 more
- mtnr1aa: (Larval:Day 5, RT-PCR) PMID:17622340; (Larval:Days 7-13, RT-PCR) PMID:35345456; 1 more
- gb:am422078: (Blastula:Sphere, RT-PCR) PMID:17490614
- ppap2d: (Larval:Day 5, RT-PCR) PMID:37141637
- prom2: (Hatching:Long-pec, RT-PCR) PMID:31683705
- eri2: (Blastula:Dome, RNA in situ); (Segmentation:1-4 somites, RNA in situ); 32 more
- kitb: (Segmentation:1-4 somites, RT-PCR) PMID:20200213; (Segmentation:5-9 somites, expression assay) PMID:23234507; 63 more
- arf6a: (Gastrula:90%-epiboly, RNA in situ); (Cleavage:4-cell, RNA in situ); 32 more
- eif3ba: (Blastula:Oblong, RNA in situ); (Cleavage:2-cell, RNA in situ); 32 more
- canx: (Blastula:Sphere, RT-PCR) PMID:23873374; (Blastula:Dome, RNA in situ) PMID:23873374; 30 more
- pudp: (Segmentation:10-13 somites, RNA in situ); (Blastula:High, RNA in situ); 32 more
- cyp2r1: (Hatching:Long-pec, RT-PCR) PMID:28514663; (Segmentation:5-9 somites, RT-PCR) PMID:28514663; 5 more
- sema5ba: (Pharyngula:Prim-5, RT-PCR) PMID:26733807
- igfbp6b: (Hatching:Pec-fin, RT-PCR) PMID:19279291; (Hatching:Long-pec, RT-PCR) PMID:19279291; 6 more
- si:dkey-102c8.3: (Gastrula:90%-epiboly, RNA in situ); (Blastula:High, RNA in situ); 32 more
- abhd4 (abhydrolase domain containing 4, N-acyl phospholipase B): (Segmentation:20-25 somites, RT-PCR) PMID:27623930; (Gastrula:Germ-ring, RNA in situ); 45 more
- pax1a: (Gastrula:Bud, RT-PCR) PMID:32061871; (Segmentation:5-9 somites, RT-PCR) PMID:32061871; 3 more
- e2f8: (Segmentation:10-13 somites, RNA in situ) PMID:22903062; (Segmentation:20-25 somites, RNA in situ) PMID:22903062; 1 more
- frmd6: (Hatching:Long-pec, RNA in situ); (Cleavage:32-cell, RNA in situ); 32 more
- dock7: (Gastrula:75%-epiboly, RNA in situ); (Blastula:Oblong, RNA in situ); 32 more
- ubald2: (Segmentation:10-13 somites, RNA in situ); (Pharyngula:Prim-15, RNA in situ); 5 more
- rab35b: (Segmentation:5-9 somites, western) PMID:31432619
- drd3: (Larval:Days 7-13, RT-PCR) PMID:25138642; (Larval:Day 5, RT-PCR) PMID:29044927; 14 more
- gstcd: (Blastula:30%-epiboly, RNA in situ); (Blastula:512-cell, RNA in situ); 32 more
- pomt1: (Blastula:Dome, RT-PCR) PMID:20466645; (Hatching:Pec-fin, RT-PCR) PMID:20466645; 64 more
- elavl1a: (Blastula:Sphere, RT-PCR) PMID:24474627; (Cleavage:4-cell, RT-PCR) PMID:24474627; 18 more
- abcf1: (Blastula:512-cell, RNA in situ); (Gastrula:Shield, RNA in situ); 33 more
- vdra: (Larval:Protruding-mouth, RT-PCR) PMID:21887296; (Larval:Protruding-mouth, RT-PCR) PMID:28514663; 61 more
- bms1: (Hatching:Long-pec, northern) PMID:23021545; (Gastrula:Shield, northern) PMID:23021545; 7 more
